Organism: Mus musculus
Source: Mouse Genome Informatics, Mammalian Phenotype annotations of single-gene genotypes

Genes whose perturbation gives this phenotype (365):
- 1700016L21Rik: 1700016L21Rik<Tg(Itgax-HBEGF/EGFP)57Lan>/0 PMID:22367054
- Aars2: Aars2<tm1(KOMP)Wtsi>/Aars2<+>
- Abcb4: Abcb4<em1(IMPC)H>/Abcb4<em1(IMPC)H>
- Abcc2: Abcc2<tm2b(KOMP)Wtsi>/Abcc2<tm2b(KOMP)Wtsi>
- Abcc9: Abcc9<em1(IMPC)H>/Abcc9<+>
- Abce1 (ATP-binding cassette, sub-family E member 1): Abce1<tm1.1(KOMP)Vlcg>/Abce1<+>
- Abcg1: Abcg1<tm1Dgen>/Abcg1<tm1Dgen> PMID:18322240
- Ace2: Ace2<tm1Pngr>/Ace2<tm1Pngr> PMID:31645418; Ace2<tm1Pngr>/Y PMID:31645418
- Ache (acetylcholinesterase): Ache<em1(IMPC)Mbp>/Ache<+>
- Acoxl: Acoxl<em1(IMPC)Mbp>/Acoxl<em1(IMPC)Mbp>
- Adamdec1: Adamdec1<tm1Dgen>/Adamdec1<tm1Dgen> PMID:27226416
- Adgrl4: Adgrl4<em1(IMPC)Mbp>/Adgrl4<em1(IMPC)Mbp>
- Adipor1 (adiponectin receptor 1): Adipor1<tm1b(EUCOMM)Hmgu>/Adipor1<tm1b(EUCOMM)Hmgu>
- Adipor2: Adipor2<tm1b(EUCOMM)Hmgu>/Adipor2<tm1b(EUCOMM)Hmgu>
- Adora2a: Adora2a<em1(IMPC)H>/Adora2a<em1(IMPC)H>
- Afap1l2: Afap1l2<tm1b(KOMP)Wtsi>/Afap1l2<tm1b(KOMP)Wtsi>
- Agtrap: Agtrap<em1(IMPC)Mbp>/Agtrap<em1(IMPC)Mbp>
- Ajuba: Ajuba<em1(IMPC)H>/Ajuba<em1(IMPC)H>
- Akna: Akna<tm1Mak>/Akna<tm1Mak> PMID:21606955
- Ank1: Ank1<ity16>/Ank1<ity16> PMID:23390527
- Apbb1ip: Apbb1ip<em1(IMPC)Ccpcz>/Apbb1ip<em1(IMPC)Ccpcz>
- Apex2: Apex2<em1(IMPC)H>/Apex2<em1(IMPC)H>
- App: App<tm1b(KOMP)Wtsi>/App<+>
- Aqp1: Aqp1<tm1b(EUCOMM)Wtsi>/Aqp1<tm1b(EUCOMM)Wtsi>
- Arhgap21: Arhgap21<Gt(RRR629)Byg>/Arhgap21<+> PMID:29212046
- Arhgap25: Arhgap25<tm1a(KOMP)Wtsi>/Arhgap25<tm1a(KOMP)Wtsi> PMID:27566826
- Armc2: Armc2<tm1b(EUCOMM)Hmgu>/Armc2<+>
- Asah1: Asah1<tm1Medin>/Asah1<tm1Medin> PMID:23681708
- Atn1 (atrophin 1): Atn1<tm1b(EUCOMM)Wtsi>/Atn1<tm1b(EUCOMM)Wtsi>
- Atp5mk: Atp5mk<tm1b(EUCOMM)Wtsi>/Atp5mk<tm1b(EUCOMM)Wtsi>
- Atp6v0d1 (ATPase, H+ transporting, lysosomal V0 subunit D1): Atp6v0d1<tm1b(EUCOMM)Hmgu>/Atp6v0d1<+>
- B4galnt2: B4galnt2<tm1Jbl>/B4galnt2<tm1Jbl> PMID:23118208
- B4galt1: B4galt1<tm1Yiw>/B4galt1<tm1Yiw> PMID:12714507
- Bach2: Bach2<tm1a(EUCOMM)Wtsi>/Bach2<tm1a(EUCOMM)Wtsi>
- Bahd1: Bahd1<tm2b(KOMP)Wtsi>/Bahd1<+>
- Bckdha: Bckdha<em1(IMPC)Tcp>/Bckdha<+>
- Bcr: Bcr<tm1Hkp>/Bcr<tm1Hkp> PMID:7889565
- Bcs1l: Bcs1l<tm1.1Levp>/Bcs1l<tm1.1Levp> PMID:28424480
- Blnk: Blnk<em1(IMPC)H>/Blnk<em1(IMPC)H>
- Bmal1: Bmal1<tm1Bra>/Bmal1<tm1Bra> PMID:16847346; Bmal1<tm1Bra>/Bmal1<tm1Bra> PMID:16944268
- Bnc1: Bnc1<em1(IMPC)H>/Bnc1<em1(IMPC)H>
- Brd9: Brd9<em1(IMPC)Tcp>/Brd9<+>
- Bscl2: Bscl2<tm1b(EUCOMM)Hmgu>/Bscl2<tm1b(EUCOMM)Hmgu>
- Btc: Btc<em1(IMPC)Mbp>/Btc<em1(IMPC)Mbp>
- C2cd3: C2cd3<em1(IMPC)Tcp>/C2cd3<+>
- C4b: C4b<tm1Crr>/C4b<tm1Crr> PMID:11067882
- C5ar2: C5ar2<em1(IMPC)H>/C5ar2<em1(IMPC)H>
- C9orf72: C9orf72<tm1Lagi>/C9orf72<tm1Lagi> PMID:27112497; C9orf72<tm1Eggn>/C9orf72<tm1Eggn> PMID:27412785; C9orf72<tm1.1Eggn>/C9orf72<tm1.1Eggn> PMID:27412785
- Cabp1 (calcium binding protein 1): Cabp1<tm1b(EUCOMM)Wtsi>/Cabp1<tm1b(EUCOMM)Wtsi>
- Cacybp: Cacybp<tm1b(EUCOMM)Wtsi>/Cacybp<+>
- Camp: Camp<tm1Rlg>/Camp<tm1Rlg> PMID:23670560
- Camsap3: Camsap3<tm1a(EUCOMM)Wtsi>/Camsap3<tm1a(EUCOMM)Wtsi>
- Ccdc183: Ccdc183<em1(IMPC)Hmgu>/Ccdc183<em1(IMPC)Hmgu>
- Ccl2: Ccl2<tm1Rol>/Ccl2<tm1Rol> PMID:17135576
- Ccr4: Ccr4<tm1Pwr>/Ccr4<tm1Pwr> PMID:12154006
- Cd300a (CD300A molecule): Cd300a<tm1Shib>/Cd300a<tm1Shib> PMID:22826299
- Cd59a: Cd59a<tm1Bpm>/Cd59a<tm1Bpm> PMID:17429844
- Cd74: Cd74<em1(IMPC)H>/Cd74<em1(IMPC)H>
- Cd82: Cd82<tm1Kjbr>/Cd82<tm1Kjbr> PMID:35754722
- Cdc42: Cdc42<tm1b(EUCOMM)Hmgu>/Cdc42<+>
- Cdh10: Cdh10<tm2b(KOMP)Wtsi>/Cdh10<tm2b(KOMP)Wtsi>
- Cdh5: Cdh5<tm3(Cdh5/Ctnna1)Dvst>/Cdh5<tm3(Cdh5/Ctnna1)Dvst> PMID:21857650
- Cers1: Cers1<tm1b(EUCOMM)Hmgu>/Cers1<+>
- Chia1: Chia1<tm1.1Lof>/Chia1<tm1.1Lof> PMID:21836154
- Chordc1: Chordc1<em1(IMPC)Mbp>/Chordc1<+>
- Chrna5: Chrna5<em1(IMPC)H>/Chrna5<em1(IMPC)H>
- Ciao2b: Ciao2b<em1(IMPC)Ccpcz>/Ciao2b<+>
- Cilk1: Cilk1<tm1b(KOMP)Mbp>/Cilk1<tm1b(KOMP)Mbp>
- Ciz1: Ciz1<Gt(IST13830B6)Tigm>/Ciz1<Gt(IST13830B6)Tigm> PMID:27163549
- Clca1: Clca1<tm1.1Lex>/Clca1<tm1.1Lex> PMID:16645179
- Clcnkb: Clcnkb<em1(IMPC)Mbp>/Clcnkb<em1(IMPC)Mbp>
- Cldn3: Cldn3<em1(IMPC)H>/Cldn3<em1(IMPC)H>
- Clec10a: Clec10a<tm1Hed>/Clec10a<tm1Hed> PMID:31811054; Clec10a<m1>/Clec10a<m1> PMID:31811054
- Cmklr1: Cmklr1<tm1Dgen>/Cmklr1<tm1Dgen> PMID:19841182
- Coasy: Coasy<em1(IMPC)H>/Coasy<+>
- Col17a1: Col17a1<tm1Tiin>/Col17a1<tm1Tiin> PMID:25310407; Col17a1<tm1.1(COL17A1)Zliu>/Col17a1<tm1.1(COL17A1)Zliu> PMID:18922680
- Col1a2: Col1a2<tm1b(EUCOMM)Wtsi>/Col1a2<tm1b(EUCOMM)Wtsi>
- Col4a3: Col4a3<tm1b(EUCOMM)Wtsi>/Col4a3<tm1b(EUCOMM)Wtsi>
- Col4a5 (collagen, type IV, alpha 5): Col4a5<tm1b(EUCOMM)Wtsi>/Col4a5<tm1b(EUCOMM)Wtsi>
- Commd9: Commd9<tm1b(KOMP)Wtsi>/Commd9<+>
- Crppa: Crppa<em1(IMPC)H>/Crppa<+>
- Cxcr2: Cxcr2<tm1Mwm>/Cxcr2<tm1Mwm> PMID:8036519; Cxcr2<tm1a(EUCOMM)Wtsi>/Cxcr2<tm1a(EUCOMM)Wtsi>
- Cybb: Cybb<tm1Din>/Cybb<tm1Din> PMID:27096368
- Cyp19a1 (cytochrome P450, family 19, subfamily a, polypeptide 1): Cyp19a1<tm1b(EUCOMM)Hmgu>/Cyp19a1<tm1b(EUCOMM)Hmgu>
- Cyp1a1: Cyp1a1<tm1.1Dwn>/Cyp1a1<tm1.1Dwn> PMID:19047483; Cyp1a1<tm4.1Dwn>/Cyp1a1<tm4.1Dwn> PMID:19047483
- Cyrib: Cyrib<m1Ivdi>/Cyrib<m1Ivdi> PMID:31285585
- Dcaf12: Dcaf12<em1(IMPC)Ccpcz>/Dcaf12<em1(IMPC)Ccpcz>
- Dcc: Dcc<tm1b(NCOM)Mfgc>/Dcc<+>
- Dclre1c (DNA cross-link repair 1C): Dclre1c<m1Btlr>/Dclre1c<m1Btlr>
- Defb3: Defb3<tm1Xen>/Defb3<tm1Xen> PMID:23670560
- Diaph1: Diaph1<tm1Asal>/Diaph1<tm1Asal> PMID:17699759
- Dlgap2: Dlgap2<em1(IMPC)Mhzh>/Dlgap2<em1(IMPC)Mhzh>
- Dnaaf9: Dnaaf9<tm1b(EUCOMM)Hmgu>/Dnaaf9<tm1b(EUCOMM)Hmgu>
- Dock2: Dock2<m7Btlr>/Dock2<m7Btlr>; Dock2<m7Btlr>/Dock2<+>
- Dok7: Dok7<tm1.1(KOMP)Vlcg>/Dok7<+>
- Dpp4: Dpp4<em1Rba>/Dpp4<em1Rba> PMID:31339932; Dpp4<tm1(DPP4)Vlcg>/? PMID:27795435
- Dsg3: Dsg3<sqk>/Dsg3<sqk> PMID:25542773
- Dtnbp1: Dtnbp1<tm1b(EUCOMM)Hmgu>/Dtnbp1<tm1b(EUCOMM)Hmgu>
- Duox2: Duox2<em1(IMPC)Mbp>/Duox2<em1(IMPC)Mbp>
- Duoxa2: Duoxa2<tm1b(KOMP)Wtsi>/Duoxa2<tm1b(KOMP)Wtsi>
- Eef1d: Eef1d<em1(IMPC)Mbp>/Eef1d<+>
- Ehmt1: Ehmt1<tm1b(EUCOMM)Hmgu>/Ehmt1<+>
- Emc8: Emc8<tm1b(EUCOMM)Hmgu>/Emc8<+>
- Eng: Eng<em1(IMPC)Mbp>/Eng<+>
- Epdr1: Epdr1<tm1b(NCOM)Mfgc>/Epdr1<tm1b(NCOM)Mfgc>
- Epg5: Epg5<em1(IMPC)H>/Epg5<em1(IMPC)H>
- epi (exocrine pancreatic insufficiency): epi/?
- Esr2: Esr2<tm1Unc>/Esr2<tm1Unc> PMID:12740446; Esr2<tm1Mma>/Esr2<tm1Mma> PMID:20733032
- Fam151b: Fam151b<tm1b(EUCOMM)Hmgu>/Fam151b<tm1b(EUCOMM)Hmgu>
- Fam221a: Fam221a<em1(IMPC)Ccpcz>/Fam221a<em1(IMPC)Ccpcz>
- Fam3d: Fam3d<em1Wko>/Fam3d<em1Wko> PMID:29853563
- Fas: Fas<lpr>/Fas<lpr> PMID:17142777; Fas<m1Btlr>/Fas<m1Btlr>
- Fasl: Fasl<gld>/Fasl<gld> PMID:6693832
- Fbn1: Fbn1<em1(IMPC)H>/Fbn1<+>
- Fbxl19: Fbxl19<tm1b(EUCOMM)Wtsi>/Fbxl19<+>
- Fbxo36: Fbxo36<tm1b(KOMP)Wtsi>/Fbxo36<tm1b(KOMP)Wtsi>
- Fbxw8: Fbxw8<tm1b(EUCOMM)Hmgu>/Fbxw8<+>
- Fcgr3: Fcgr3<tm1Jsv>/Fcgr3<tm1Jsv> PMID:11420040
- Fes: Fes<tm1Mcs>/Fes<tm1Mcs> PMID:11021537
- Fgfbp3: Fgfbp3<tm1.1(KOMP)Wtsi>/Fgfbp3<tm1.1(KOMP)Wtsi>
- Fhip1b: Fhip1b<em1(IMPC)Tcp>/Fhip1b<em1(IMPC)Tcp>
- Fkbp5: Fkbp5<tm1b(KOMP)Wtsi>/Fkbp5<tm1b(KOMP)Wtsi>
- Flt3l: Flt3l<tm1Imx>/Flt3l<tm1Imx> PMID:10828034; Flt3l<tm1Imx>/Flt3l<tm1Imx> PMID:22615130
- Fndc9: Fndc9<tm1.1(KOMP)Vlcg>/Fndc9<tm1.1(KOMP)Vlcg>
- Fnip1: Fnip1<em1(IMPC)Ccpcz>/Fnip1<em1(IMPC)Ccpcz>
- Foxn1: Foxn1<nu-str>/Foxn1<nu-str>
- Fut4: Fut4<tm1Jbl>/Fut4<tm1Jbl> PMID:11485743
- Fzd9: Fzd9<tm1Uta>/Fzd9<tm1Uta> PMID:15572594
- Gabarapl2: Gabarapl2<tm1b(EUCOMM)Hmgu>/Gabarapl2<+>
- Gata1: Gata1<tm2Sho>/Gata1<tm2Sho> PMID:12149188; Gata1<tm2Sho>/Y PMID:12149188; Gata1<tm6Sho>/Gata1<tm6Sho> PMID:17060636
- Gcnt1: Gcnt1<tm1Jxm>/Gcnt1<tm1Jxm> PMID:9881978
- Gcnt4: Gcnt4<tm1.1Jxm>/Gcnt4<tm1.1Jxm> PMID:19349303
- Gfus: Gfus<tm1Jbl>/Gfus<tm1Jbl> PMID:12186857
- Gimap5 (GTPase, IMAP family member 5): Gimap5<m1Btlr>/Gimap5<m1Btlr> PMID:20190135
- Glrb (glycine receptor, beta subunit): Glrb<em1(IMPC)Tcp>/Glrb<+>
- Gmds: Gmds<tm1a(KOMP)Wtsi>/Gmds<tm1a(KOMP)Wtsi>
- Gnai2 (G protein subunit alpha i2): Gnai2<tm1Lbi>/Gnai2<tm1Lbi> PMID:17360531
- Gnpda1: Gnpda1<tm1b(KOMP)Mbp>/Gnpda1<+>
- Gpr137b: Gpr137b<tm1b(KOMP)Wtsi>/Gpr137b<tm1b(KOMP)Wtsi>
- Gpr17: Gpr17<tm1b(KOMP)Mbp>/Gpr17<tm1b(KOMP)Mbp>
- Gsn: Gsn<tm1Djk>/Gsn<tm1Djk> PMID:7720072
- Hddc2: Hddc2<em1(IMPC)H>/Hddc2<em1(IMPC)H>
- Hif1an: Hif1an<em1(IMPC)Mbp>/Hif1an<em1(IMPC)Mbp>
- Hirip3: Hirip3<tm1.1(KOMP)Mbp>/Hirip3<tm1.1(KOMP)Mbp>
- Hprt1 (hypoxanthine phosphoribosyltransferase 1): Hprt1<tm1(CUX1)Anep>/Hprt1<+> PMID:17018605
- Hr: Hr<em1(IMPC)H>/Hr<em1(IMPC)H>
- Icam1: Icam1<tm1Bay>/Icam1<tm1Bay> PMID:8104338; Icam1<tm1Jcgr>/Icam1<tm1Jcgr> PMID:7911822; Icam1<tm1Bay>/Icam1<tm1Bay> PMID:7535798; 2 more
- Id1: Id1<tm1Zhu>/Id1<tm1Zhu> PMID:19956687
- Ier3 (immediate early response 3): Ier3<tm1Mxw>/Ier3<tm1Mxw> PMID:19923449
- Ikzf3: Ikzf3<tm1(KOMP)Vlcg>/Ikzf3<tm1(KOMP)Vlcg>
- Il10ra: Il10ra<tm1b(KOMP)Wtsi>/Il10ra<tm1b(KOMP)Wtsi>
- Il17b: Il17b<em1Cya>/Il17b<em1Cya> PMID:36814913
- Il2ra: Il2ra<tm1b(EUCOMM)Wtsi>/Il2ra<tm1b(EUCOMM)Wtsi>
- Il2rb: Il2rb<tm1Mak>/Il2rb<tm1Mak> PMID:7770771
- Il2rg: Il2rg<tm1Sug>/Y PMID:8562967
- Il36rn: Il36rn<tm1Kopf>/Il36rn<tm1Kopf> PMID:23064362
- Il5 (interleukin 5): Il5<tm1Kopf>/Il5<tm1Kopf> PMID:8551223
- Il6st (interleukin 6 signal transducer): Il6st<tm1Thir>/Il6st<tm1Thir> PMID:12370259; Il6st<tm1Ern>/Il6st<tm1Ern> PMID:21148800
- Ing4: Ing4<em1(IMPC)Tcp>/Ing4<em1(IMPC)Tcp>
- Inpp5d (inositol polyphosphate-5-phosphatase D): Inpp5d<tm1Rkh>/Inpp5d<tm1Rkh> PMID:9620849
- Inpp5k: Inpp5k<em1(IMPC)H>/Inpp5k<+>
- Iqce: Iqce<tm1b(EUCOMM)Hmgu>/Iqce<tm1b(EUCOMM)Hmgu>
- Irag1 (inositol 1,4,5-triphosphate receptor associated 1): Irag1<em1(IMPC)Ccpcz>/Irag1<em1(IMPC)Ccpcz>
- Irak3: Irak3<tm1Flv>/Irak3<tm1Flv> PMID:12150927
- Irf4: Irf4<em1(IMPC)Mbp>/Irf4<em1(IMPC)Mbp>
- Irf8: Irf8<M1Btlr>/Irf8<M1Btlr> PMID:21045126
- Itch: Itch<tm1b(EUCOMM)Hmgu>/Itch<tm1b(EUCOMM)Hmgu>
- Itgal: Itgal<tm1Bll>/Itgal<tm1Bll> PMID:10528208; Itgal<tm1Bll>/Itgal<tm1Bll> PMID:14634125
- Itgam: Itgam<tm1Bll>/Itgam<tm1Bll> PMID:14634125; Itgam<tm1Myd>/Itgam<tm1Myd> PMID:8986723
- Itgb2: Itgb2<tm1Bay>/Itgb2<tm1Bay> PMID:8700894; Itgb2<tm2Bay>/Itgb2<tm2Bay> PMID:9653089; Itgb2<tm2Bay>/Itgb2<tm2Bay> PMID:10528208; 2 more
- Jak3: Jak3<tm1Ljb>/Jak3<tm1Ljb> PMID:10419884; Jak3<tm1Ljb>/Jak3<+> PMID:10419884; Jak3<m1Btlr>/Jak3<m1Btlr>
- Kbtbd3: Kbtbd3<em1(IMPC)Ccpcz>/Kbtbd3<em1(IMPC)Ccpcz>
- Kcne1: Kcne1<tm1b(EUCOMM)Hmgu>/Kcne1<tm1b(EUCOMM)Hmgu>
- Kcnj9: Kcnj9<tm1b(EUCOMM)Hmgu>/Kcnj9<tm1b(EUCOMM)Hmgu>
- Kdm5a: Kdm5a<tm1.1Kael>/Kdm5a<tm1.1Kael> PMID:17320163
- Klhdc2: Klhdc2<tm1b(EUCOMM)Hmgu>/Klhdc2<+>
- Klk4: Klk4<tm1.1(KOMP)Vlcg>/Klk4<tm1.1(KOMP)Vlcg>
- Kmt2a: Kmt2a<tm1(AFF1)Ksy>/Kmt2a<+> PMID:16551973; Kmt2a<tm2(MLLT3)Thr>/Kmt2a<tm2(MLLT3)Thr> PMID:16551973
- Kmt2e: Kmt2e<tm1Nik>/Kmt2e<tm1Nik> PMID:18818388
- Kras: Kras<tm4.1Bbd>/Kras<tm4.1Bbd> PMID:25359213
- Krt8: Krt8<tm1b(EUCOMM)Hmgu>/Krt8<+>
- Lage3: Lage3<em1(IMPC)Tcp>/Lage3<em1(IMPC)Tcp>
- Lats1: Lats1<em1(IMPC)H>/Lats1<em1(IMPC)H>
- Lbr: Lbr<em1(IMPC)Tcp>/Lbr<em1(IMPC)Tcp>
- Lcn2: Lcn2<tm1Mrgr>/Lcn2<tm1Mrgr> PMID:21507940
- Ldha: Ldha<a-m1Neu>/Ldha<a-m1Neu> PMID:3595765
- Lepr: Lepr<db>/Lepr<db> PMID:16373670; Lepr<tm1b(EUCOMM)Wtsi>/Lepr<tm1b(EUCOMM)Wtsi>
- Lgals9 (lectin, galactose binding, soluble 9): Lgals9<tm1.1Cfg>/Lgals9<tm1.1Cfg> PMID:23118208
- Lmbr1l: Lmbr1l<m1Btlr>/Lmbr1l<m1Btlr> PMID:31073040
- Lmod3: Lmod3<em1(IMPC)Mbp>/Lmod3<em1(IMPC)Mbp>
- Lpin3: Lpin3<tm1b(KOMP)Wtsi>/Lpin3<tm1b(KOMP)Wtsi>
- Lrrk1: Lrrk1<tm1b(KOMP)Wtsi>/Lrrk1<tm1b(KOMP)Wtsi>
- Lta: Lta<tm1.1(KOMP)Vlcg>/Lta<tm1.1(KOMP)Vlcg>
- Ly6a: Ly6a<tm2(RUNX1)Grau>/Ly6a<+> PMID:15477599
- Lyn: Lyn<tm1Ard>/Lyn<tm1Ard> PMID:11672542; Lyn<tm1Mhi>/Lyn<tm1Mhi> PMID:11672542; Lyn<mld4>/Lyn<mld4> PMID:19201855; 3 more
- Man2b2: Man2b2<tm1b(KOMP)Wtsi>/Man2b2<tm1b(KOMP)Wtsi>
- Map3k9: Map3k9<em1(IMPC)Mbp>/Map3k9<em1(IMPC)Mbp>
- Mefv: Mefv<tm5.1(MEFV)Chae>/Mefv<tm5.1(MEFV)Chae> PMID:21600797
- Metrn: Metrn<em1(IMPC)Mbp>/Metrn<em1(IMPC)Mbp>
- Mfsd1: Mfsd1<em1(IMPC)Tcp>/Mfsd1<em1(IMPC)Tcp>
- Mgrn1: Mgrn1<em1(IMPC)Tcp>/Mgrn1<+>
- Mims2: Fam210b<tm1b(KOMP)Mbp>/Fam210b<tm1b(KOMP)Mbp>
- Mir142hg: Mir142hg<Gt(IST11580H2)Tigm>/Mir142hg<Gt(IST11580H2)Tigm> PMID:24352241
- Mir223: Mir223<tm1Fcam>/Mir223<tm1Fcam> PMID:18278031
- Mki67: Mki67<em1(IMPC)Mbp>/Mki67<em1(IMPC)Mbp>
- Mllt10 (myeloid/lymphoid or mixed-lineage leukemia; translocated to, 10): Mllt10<em1(IMPC)Mbp>/Mllt10<+>
- Mllt6: Mllt6<em1(IMPC)Tcp>/Mllt6<em1(IMPC)Tcp>
- Morc3: Morc3<tm1b(EUCOMM)Hmgu>/Morc3<+>
- Nagk (N-acetylglucosamine kinase): Nagk<tm1b(EUCOMM)Hmgu>/Nagk<tm1b(EUCOMM)Hmgu>
- Nalcn: Nalcn<em1(IMPC)Mbp>/Nalcn<+>
- Nav2: Nav2<em1(IMPC)Tcp>/Nav2<em1(IMPC)Tcp>
- Nckap1l: Nckap1l<m1Iri>/Nckap1l<m1Iri> PMID:19015308
- Ncoa2: Ncoa2<em1(IMPC)Mbp>/Ncoa2<+>
- Nedd4l: Nedd4l<tm1Shkr>/Nedd4l<tm1Shkr> PMID:21505443
- Neil2: Neil2<tm1.1Tkhz>/Neil2<tm1.1Tkhz> PMID:26245904
- Nexmif: Nexmif<em1(IMPC)Tcp>/Nexmif<+>
- Nlrp1a: Nlrp1a<Neut1>/Nlrp1a<Neut1> PMID:23219391; Nlrp1a<m2Btlr>/Nlrp1a<m2Btlr>
- Nlrp3: Nlrp3<tm3.1Hhf>/Nlrp3<+> PMID:22558291
- Nod2: Nod2<tm1Flv>/Nod2<tm1Flv> PMID:19139201
- Nos3: Nos3<em1(IMPC)Mbp>/Nos3<em1(IMPC)Mbp>
- Notch3: Notch3<tm1.1(KOMP)Vlcg>/Notch3<tm1.1(KOMP)Vlcg>
- Npas2: Npas2<em1(IMPC)Mbp>/Npas2<em1(IMPC)Mbp>
- Nrxn1: Nrxn1<tm1b(KOMP)Wtsi>/Nrxn1<tm1b(KOMP)Wtsi>; Nrxn1<tm1b(KOMP)Wtsi>/Nrxn1<+>
- Nsg1: Nsg1<tm1.1(KOMP)Vlcg>/Nsg1<tm1.1(KOMP)Vlcg>
- Nsun5: Nsun5<tm2b(EUCOMM)Wtsi>/Nsun5<tm2b(EUCOMM)Wtsi>
- Ociad1: Ociad1<tm1.1Msin>/Ociad1<tm1.1Msin> PMID:30952670
- Pank3: Pank3<tm1b(KOMP)Mbp>/Pank3<tm1b(KOMP)Mbp>
- Parp12: Parp12<tm1.1(KOMP)Vlcg>/Parp12<tm1.1(KOMP)Vlcg>
- Pbx4: Pbx4<em2Hncs>/Pbx4<em2Hncs> PMID:38230761
- Pde2a: Pde2a<em1(IMPC)H>/Pde2a<+>
- Peli1: Peli1<tm1b(EUCOMM)Wtsi>/Peli1<tm1b(EUCOMM)Wtsi>
- Phf8 (PHD finger protein 8): Phf8<tm1dIcs>/Phf8<tm1dIcs>
- Phyh: Phyh<tm1b(EUCOMM)Wtsi>/Phyh<tm1b(EUCOMM)Wtsi>
- Pik3ap1: Pik3ap1<tm1b(KOMP)Wtsi>/Pik3ap1<tm1b(KOMP)Wtsi>
- Pik3c2a: Pik3c2a<Gt(OST288105)Lex>/Pik3c2a<Gt(OST288105)Lex> PMID:20974805; Pik3c2a<tm1b(EUCOMM)Hmgu>/Pik3c2a<+>
- Pik3cd: Pik3cd<tm1.1Bvan>/Pik3cd<tm1.1Bvan> PMID:12130661
- Pik3cg: Pik3cg<tm1Pngr>/Pik3cg<tm1Pngr> PMID:10669416; Pik3cg<tm1Wym>/Pik3cg<tm1Wym> PMID:10669418
- Pik3r5: Pik3r5<tm1Lste>/Pik3r5<tm1Lste> PMID:25605974
- Pik3r6: Pik3r6<tm1.1Lste>/Pik3r6<tm1.1Lste> PMID:25605974
- Pilra: Pilra<tm1Osb>/Pilra<tm1Osb> PMID:23142774
- Pkd1: Pkd1<tm1b(EUCOMM)Hmgu>/Pkd1<+>
- Pkhd1l1: Pkhd1l1<em1(IMPC)H>/Pkhd1l1<em1(IMPC)H>
- Plac8 (placenta-specific 8): Plac8<tm1Bhk>/Plac8<tm1Bhk> PMID:17404296
- Plau: Plau<tm1b(EUCOMM)Wtsi>/Plau<tm1b(EUCOMM)Wtsi>
- Plce1: Plce1<em1(IMPC)Mbp>/Plce1<em1(IMPC)Mbp>
- Podxl2: Podxl2<tm1.1(KOMP)Vlcg>/Podxl2<tm1.1(KOMP)Vlcg>
- Pomt1: Pomt1<Gt(OST194127)Lex>/Pomt1<+>
- Pou2af1: Pou2af1<tm1b(KOMP)Wtsi>/Pou2af1<tm1b(KOMP)Wtsi>
- Pou2af3: Pou2af3<tm1b(NCOM)Mfgc>/Pou2af3<tm1b(NCOM)Mfgc>
- Ppbp: Ppbp<tm1.1(KOMP)Vlcg>/Ppbp<tm1.1(KOMP)Vlcg>
- Ppm1n: Ppm1n<em1(IMPC)Mbp>/Ppm1n<em1(IMPC)Mbp>
- Ppp1r17: Ppp1r17<em1(IMPC)H>/Ppp1r17<em1(IMPC)H>
- Ppp1r18: Ppp1r18<em1Mgin>/Ppp1r18<em1Mgin> PMID:35766979; Ppp1r18<em3Mgin>/Ppp1r18<em3Mgin> PMID:35766979
- Ppp2r5c (protein phosphatase 2, regulatory subunit B', gamma): Ppp2r5c<em1(IMPC)Mbp>/Ppp2r5c<em1(IMPC)Mbp>
- Prex1: Prex1<tm1Hcew>/Prex1<tm1Hcew> PMID:16243035
- Prkab1: Prkab1<tm1b(KOMP)Wtsi>/Prkab1<tm1b(KOMP)Wtsi>
- Prkdc: Prkdc<scid>/Prkdc<scid> PMID:8806787; Prkdc<m4Btlr>/Prkdc<m4Btlr>; Prkdc<em2(IMPC)Ics>/Prkdc<em2(IMPC)Ics>
- Prpf3: Prpf3<tm1b(KOMP)Wtsi>/Prpf3<+>
- Prtn3: Prtn3<tm1.1Hrlu>/Prtn3<tm1.1Hrlu> PMID:25180606
- Ptch2: Ptch2<tm1Dgen>/Ptch2<tm1Dgen>; Ptch2<tm3b(EUCOMM)Hmgu>/Ptch2<tm3b(EUCOMM)Hmgu>
- Ptpn11: Ptpn11<tm1Bgn>/Ptpn11<+> PMID:15273746
- Ptpn6: Ptpn6<m1Btlr>/Ptpn6<m1Btlr> PMID:18806225; Ptpn6<me-B2>/Ptpn6<me-B2> PMID:21435452
- Ptprc: Ptprc<m2Btlr>/Ptprc<m2Btlr>
- Rac2 (Rac family small GTPase 2): Rac2<tm1Mddw>/Rac2<tm1Mddw> PMID:10072071; Rac2<m3Btlr>/Rac2<m3Btlr>; Rac2<em1Shl>/Rac2<+> PMID:30723080
- Raf1: Raf1<tm1.1Bgn>/Raf1<+> PMID:21339642
- Rap1gap: Rap1gap<em1(IMPC)H>/Rap1gap<em1(IMPC)H>
- Rasgrp1: Rasgrp1<m3Btlr>/Rasgrp1<m3Btlr>
- Rbp1: Rbp1<tm1Ipc>/Rbp1<tm1Ipc> PMID:11222375
- Rela: Rela<tm2.1Gho>/Rela<tm2.1Gho> PMID:20713516
- Retnlb: Retnlb<tm1Lex>/Retnlb<tm1Lex> PMID:27397737
- Rgl1: Rgl1<em1(IMPC)Mbp>/Rgl1<+>
- Rnf149: Rnf149<em1Staa>/Rnf149<em1Staa> PMID:37031316
- Rubcn (RUN domain and cysteine-rich domain containing, Beclin 1-interacting protein): Rubcn<em1Dgre>/Rubcn<em1Dgre> PMID:27096368
- Sbf1: Sbf1<em1(IMPC)Mbp>/Sbf1<em1(IMPC)Mbp>
- Scarb2: Scarb2<em2(IMPC)Tcp>/Scarb2<em2(IMPC)Tcp>
- Sdc4: Sdc4<tm2b(KOMP)Wtsi>/Sdc4<tm2b(KOMP)Wtsi>
- Sec63: Sec63<tm1b(EUCOMM)Hmgu>/Sec63<+>
- Sele: Sele<tm1Alb>/Sele<tm1Alb> PMID:10228023
- Selp: Selp<tm1Bay>/Selp<tm1Bay> PMID:7535798; Selp<tm1Hyn>/Selp<tm1Hyn> PMID:7688665; Selp<tm1Hyn>/Selp<tm1Hyn> PMID:7579454; 2 more
- Selplg: Selplg<tm1Fur>/Selplg<tm1Fur> PMID:10601352; Selplg<tm1Rpmc>/Selplg<tm1Rpmc> PMID:11927621
- Setdb2: Setdb2<tm1Desr>/Setdb2<tm1Desr> PMID:25419628
- Setx: Setx<tm1b(EUCOMM)Wtsi>/Setx<tm1b(EUCOMM)Wtsi>
- Sftpd: Sftpd<tm1Jhf>/Sftpd<tm1Jhf> PMID:11698462
- Sh2b3 (SH2B adaptor protein 3): Sh2b3<tm1Paw>/Sh2b3<tm1Paw> PMID:20458146
- Sh3tc1: Sh3tc1<tm1b(EUCOMM)Hmgu>/Sh3tc1<tm1b(EUCOMM)Hmgu>
- Shisa6: Shisa6<em1(IMPC)Tcp>/Shisa6<em1(IMPC)Tcp>
- Slc11a1: Slc11a1<em1(IMPC)Mbp>/Slc11a1<em1(IMPC)Mbp>
- Slc13a3: Slc13a3<tm1b(KOMP)Wtsi>/Slc13a3<tm1b(KOMP)Wtsi>
- Slc33a1: Slc33a1<tm1.1Lpu>/Slc33a1<+> PMID:24828632
- Slc35c1 (solute carrier family 35, member C1): Slc35c1<tm1Cknr>/Slc35c1<tm1Cknr> PMID:17276979
- Slc7a7: Slc7a7<em1Lbu>/Slc7a7<em1Lbu> PMID:32504080
- Slfn2: Slfn2<m1Btlr>/Slfn2<m1Btlr> PMID:20190759
- Smad3 (SMAD family member 3): Smad3<tm1Cxd>/Smad3<tm1Cxd> PMID:10064594
- Smap1: Smap1<tm1.1Sata>/Smap1<tm1.1Sata> PMID:23434593
- Smc5: Smc5<tm1b(KOMP)Wtsi>/Smc5<+>
- Smoc1: Smoc1<tm1b(EUCOMM)Wtsi>/Smoc1<tm1b(EUCOMM)Wtsi>; Smoc1<tm1b(EUCOMM)Wtsi>/Smoc1<+>
- Smpdl3b: Smpdl3b<tm1a(EUCOMM)Wtsi>/Smpdl3b<tm1a(EUCOMM)Wtsi> PMID:26095358
- Snd1: Snd1<em1(IMPC)Tcp>/Snd1<+>
- Socs3 (suppressor of cytokine signaling 3): Socs3<tm1Robb>/Socs3<tm1Robb> PMID:17510322
- Sos1: Sos1<tm1.2Rak>/Sos1<+> PMID:21041952
- Sox21: Sox21<em1(IMPC)Mbp>/Sox21<em1(IMPC)Mbp>
- Spi1: Spi1<tm1.3Dgt>/Spi1<tm1.3Dgt> PMID:15146183
- Spink5: Spink5<m1Btlr>/Spink5<m1Btlr>
- Spr: Spr<em1(IMPC)H>/Spr<+>
- Spred1: Spred1<em1(IMPC)Ccpcz>/Spred1<em1(IMPC)Ccpcz>
- Spta1: Spta1<sph-ha>/Spta1<sph-ha> PMID:8355480
- Spz1: Spz1<em1(IMPC)Mbp>/Spz1<em1(IMPC)Mbp>
- St6gal1 (beta galactoside alpha 2,6 sialyltransferase 1): St6gal1<tm1Jxm>/St6gal1<tm1Jxm> PMID:16849643; St6gal1<tm1Jlau>/St6gal1<tm1Jlau> PMID:16849643
- Stat1: Stat1<tm2b(EUCOMM)Wtsi>/Stat1<tm2b(EUCOMM)Wtsi>
- Stim1: Stim1<em1(IMPC)Mbp>/Stim1<+>; Stim1<tm3Ics>/Stim1<+> PMID:30576443
- Stk4: Stk4<m1Btlr>/Stk4<m1Btlr>; Stk4<m2Btlr>/Stk4<m2Btlr>
- Stra6l: Stra6l<tm1b(KOMP)Wtsi>/Stra6l<tm1b(KOMP)Wtsi>
- Sun1: Sun1<tm1b(EUCOMM)Wtsi>/Sun1<tm1b(EUCOMM)Wtsi>
- Syk: Syk<m1Btlr>/Syk<m1Btlr>
- Synpo2: Synpo2<tm1b(EUCOMM)Wtsi>/Synpo2<+>
- Tagln2: Tagln2<em1(IMPC)Tcp>/Tagln2<em1(IMPC)Tcp>
- Tbc1d25: Tbc1d25<em1(IMPC)Tcp>/Tbc1d25<em1(IMPC)Tcp>
- Tbx20: Tbx20<em1(IMPC)Mbp>/Tbx20<+>
- Tcaim (T cell activation inhibitor, mitochondrial): Tcaim<tm1b(EUCOMM)Wtsi>/Tcaim<tm1b(EUCOMM)Wtsi>
- Tcim: Tcim<tm1Icle>/Tcim<tm1Icle> PMID:24937306
- Tent5a (terminal nucleotidyltransferase 5A): Tent5a<em1(IMPC)Ccpcz>/Tent5a<em1(IMPC)Ccpcz>
- Tet2: Tet2<tm1.1Mjxu>/Tet2<tm1.1Mjxu> PMID:21803851
- Thbs1: Thbs1<tm1Hyn>/Thbs1<tm1Hyn> PMID:9486968
- Ticam1: Ticam1<Lps2>/Ticam1<Lps2> PMID:26015500
- Timd6: Timd6<tm1b(KOMP)Wtsi>/Timd6<+>
- Timp1: Timp1<tm1Pds>/Timp1<tm1Pds> PMID:15947421
- Timp2: Timp2<tm1Pds>/Timp2<tm1Pds> PMID:15947421
- Tlx1: Tlx1<tm1Sjk>/Tlx1<tm1Sjk> PMID:7908720
- Tmem121b: Tmem121b<em1(IMPC)Tcp>/Tmem121b<em1(IMPC)Tcp>
- Tnf: Tnf<tm1Gkl>/Tnf<tm1Gkl> PMID:15832287; Tnf<tm1Ljo>/Tnf<tm1Ljo> PMID:15832287; Tnf<tm1Ljo>/Tnf<tm1Ljo> PMID:12496444
- Tnfaip8: Tnfaip8<Gt(IST13629C1)Tigm>/Tnfaip8<Gt(IST13629C1)Tigm> PMID:25948814
- Tnfrsf11a: Tnfrsf11a<tm1Imx>/Tnfrsf11a<tm1Imx> PMID:10500098
- Tnfrsf1a: Tnfrsf1a<em1(IMPC)Ccpcz>/Tnfrsf1a<em1(IMPC)Ccpcz>
- Tnip1: Tnip1<Gt(E059E05)Wrst>/Tnip1<Gt(E059E05)Wrst> PMID:22011580
- Trex1: Trex1<em1(IMPC)Ccpcz>/Trex1<em1(IMPC)Ccpcz>
- Trib1: Trib1<tm1Aki>/Trib1<tm1Aki> PMID:23515163
- Trim31 (tripartite motif-containing 31): Trim31<em1Cya>/Trim31<em1Cya> PMID:27929086
- Trio: Trio<em1(IMPC)H>/Trio<+>
- Tti2: Tti2<tm1b(KOMP)Wtsi>/Tti2<+>
- Ube2w: Ube2w<tm1d(EUCOMM)Wtsi>/Ube2w<tm1d(EUCOMM)Wtsi> PMID:26601958
- Ubox5: Ubox5<tm1b(EUCOMM)Hmgu>/Ubox5<tm1b(EUCOMM)Hmgu>
- Ugcg: Ugcg<em1(IMPC)H>/Ugcg<+>
- Unc13d: Unc13d<Jinx>/Unc13d<Jinx> PMID:17420270
- Upf3b: Upf3b<em1(IMPC)Tcp>/Upf3b<em1(IMPC)Tcp>
- Usp21: Usp21<tm1.1Jhy>/Usp21<tm1.1Jhy> PMID:24493797
- Usp25 (ubiquitin specific peptidase 25): Usp25<Gt(RRS805)Byg>/Usp25<Gt(RRS805)Byg> PMID:23042150
- Usp54: Usp54<tm1b(KOMP)Wtsi>/Usp54<tm1b(KOMP)Wtsi>
- Vdr: Vdr<em1(IMPC)Hmgu>/Vdr<em1(IMPC)Hmgu>
- Vps33a: Vps33a<em2(IMPC)Tcp>/Vps33a<+>
- Vtcn1: Vtcn1<tm1Lpc>/Vtcn1<tm1Lpc> PMID:19109567
- Was: Was<tm1Sbs>/Was<tm1Sbs> PMID:9697838
- Wdr1 (WD repeat domain 1): Wdr1<rede>/Wdr1<rede> PMID:17515402
- Xrcc5: Xrcc5<m1Btlr>/Xrcc5<m1Btlr>
- Yod1: Yod1<tm1bNarl>/Yod1<tm1bNarl>
- Zbtb46: Zbtb46<tm1(HBEGF)Mnz>/Zbtb46<+> PMID:22615130
- Zc3h12c: Zc3h12c<em1(IMPC)Tcp>/Zc3h12c<em1(IMPC)Tcp>
- Zc3h12d: Zc3h12d<tm1b(EUCOMM)Hmgu>/Zc3h12d<tm1b(EUCOMM)Hmgu>
- Zdhhc13 (zinc finger, DHHC domain containing 13): Zdhhc13<skc4>/Zdhhc13<skc4> PMID:20548961
- Zfp207: Zfp207<tm1b(EUCOMM)Hmgu>/Zfp207<+>
- Zfp260: Zfp260<tm1b(NCOM)Mfgc>/Zfp260<+>
- Zfp36: Zfp36<tm1Pjb>/Zfp36<tm1Pjb> PMID:24727475
- Zfp474: Zfp474<em1(IMPC)Ccpcz>/Zfp474<em1(IMPC)Ccpcz>
- Zfpm1: Zfpm1<tm1.1Geab>/Zfpm1<tm1.1Geab> PMID:19927129; Zfpm1<tm1.1Esv>/Zfpm1<tm1.1Esv> PMID:20010697
- Zrsr2: Zrsr2<em1(IMPC)Mbp>/Y
- Zswim1: Zswim1<tm1b(KOMP)Mbp>/Zswim1<tm1b(KOMP)Mbp>

Phenotype: increased neutrophil cell number
greater than normal number of the immature or mature forms of a granular leukocyte that in its mature form has a nucleus with three to five lobes connected by slender threads of chromatin, and cytoplasm containing fine inconspicuous granules and stainable by neutral dyes
Identifier: MP:0000219
Synonyms: increased neutrophil count; increased neutrophil number; neutrophilia
Parent terms: is a increased granulocyte number; is a abnormal neutrophil cell number
